# PMC9279158-41588 2022 1100 MOESM3 ESM.xlsx-Supplementary Table 4-Popovici BRAF UP BRAF

Organism: Homo sapiens
Source: Enrichr library Rummagene kinases
Set type: gene sets mined from supplementary tables of open-access papers
Resource: https://rummagene.com/

Genes (30):
RASSF6, HOXD3, MLPH, PIWIL1, CD55, CTSE, IRX3, SERPINB5, RBBP8, TM4SF4, TRNP1, KLK10, PLK2, OSBP2, SLC25A37, FSCN1, TPK1, S100A16, AQP5, ZIC2, MYRF, RSBN1L, CRIP1, PIK3AP1, MTCL1,
PLLP, REG4, SOX8, DESI1, DUSP4

Study: PMC9279158
